Gene list: nuclear pericentric heterochromatin
Species: Homo sapiens
Database: Harmonizome dataset COMPARTMENTS Text-mining Protein Localization Evidence Scores
Description: Nuclear heterochromatin that is located adjacent to the CENP-A rich centromere 'central core' and characterized by the modified histone H3K9me3. (Gene Ontology, GO_0031618)
Set type: cellular component
Association: protein-cellular component associations from automated text-mining of biomedical literature
Measurement: association by text-mining

Genes (19):
- WDR83 (WD repeat domain 83)
- DNAH14 (dynein axonemal heavy chain 14)
- DNAH12 (dynein axonemal heavy chain 12)
- PPAT (phosphoribosyl pyrophosphate amidotransferase)
- DNAH5 (dynein axonemal heavy chain 5)
- DYNC1H1 (dynein cytoplasmic 1 heavy chain 1)
- PHGDH (phosphoglycerate dehydrogenase)
- NR3C2 (nuclear receptor subfamily 3 group C member 2)
- DNAH9 (dynein axonemal heavy chain 9)
- NBPF10 (NBPF member 10)
- PORCN (porcupine O-acyltransferase)
- COPZ1 (coat protein complex I subunit zeta 1)
- GFER (growth factor, augmenter of liver regeneration)
- HSD3B1 (hydroxy-delta-5-steroid dehydrogenase, 3 beta- and steroid delta-isomerase 1)
- AR (androgen receptor)
- ACO2 (aconitase 2)
- M6PR (mannose-6-phosphate receptor, cation dependent)
- DCTN1 (dynactin subunit 1)
- TUBA1A (tubulin alpha 1a)
